LINC01844
Homo sapiens, Enrichr library lncHUB lncRNA Co-Expression

Set type: genes whose expression correlates most with the named gene across public RNA-seq samples
Resource: https://amp.pharm.mssm.edu/lnchub/

Genes (100):
- ABHD14A (abhydrolase domain containing 14A)
- AFAP1L2 (actin filament associated protein 1 like 2)
- AK1 (adenylate kinase 1)
- ARMCX2 (armadillo repeat containing X-linked 2)
- ATP13A4 (ATPase 13A4)
- BBIP1 (BBSome interacting protein 1)
- BCAP29 (B cell receptor associated protein 29)
- C16orf46 (chromosome 16 open reading frame 46)
- C16orf89 (chromosome 16 open reading frame 89)
- CACNA1I (calcium voltage-gated channel subunit alpha1 I)
- CC2D2B (coiled-coil and C2 domain containing 2B)
- CLIC3 (CLIC family member 3)
- CLN5 (CLN5 lysosomal BMP synthase)
- CPQ (carboxypeptidase Q)
- CRYGN (crystallin gamma N)
- CTSB (cathepsin B)
- CYRIA (CYFIP related Rac1 interactor A)
- DAPK2 (death associated protein kinase 2)
- DCTD (dCMP deaminase)
- DMRT3 (doublesex and mab-3 related transcription factor 3)
- DRC11 (dynein regulatory complex subunit 11)
- DUOX1 (dual oxidase 1)
- DUOXA1 (dual oxidase maturation factor 1)
- DUSP6 (dual specificity phosphatase 6)
- ENTREP1 (endosomal transmembrane epsin interactor 1)
- EPOR (erythropoietin receptor)
- FBF1 (Fas binding factor 1)
- FOXE1 (forkhead box E1)
- FRMD3 (FERM domain containing 3)
- FSCN2 (fascin actin-bundling protein 2, retinal)
- GAL3ST3 (galactose-3-O-sulfotransferase 3)
- GNAS (GNAS complex locus)
- GOLGA8A (golgin A8 family member A)
- GOLGA8B (golgin A8 family member B)
- HHEX (hematopoietically expressed homeobox)
- HIRA (histone cell cycle regulator)
- IKZF4 (IKAROS family zinc finger 4)
- INPP5J (inositol polyphosphate-5-phosphatase J)
- ITGA9 (integrin subunit alpha 9)
- ITGB3 (integrin subunit beta 3)
- IYD (iodotyrosine deiodinase)
- KCNAB1 (potassium voltage-gated channel subfamily A regulatory beta subunit 1)
- KCNJ16 (potassium inwardly rectifying channel subfamily J member 16)
- LCN12 (lipocalin 12)
- LIPG (lipase G, endothelial type)
- LMO3 (LIM domain only 3)
- LPCAT2 (lysophosphatidylcholine acyltransferase 2)
- LRRC2 (leucine rich repeat containing 2)
- MGAT4C (MGAT4 family member C)
- MTCH1 (mitochondrial carrier 1)
- MUC15 (mucin 15, cell surface associated)
- MXRA7 (matrix remodeling associated 7)
- NAB2 (NGFI-A binding protein 2)
- NKX2-1 (NK2 homeobox 1)
- NPC2 (NPC intracellular cholesterol transporter 2)
- OTOS (otospiralin)
- PAX8 (paired box 8)
- PDE8B (phosphodiesterase 8B)
- PHF1 (PHD finger protein 1)
- PLPP3 (phospholipid phosphatase 3)
- PRSS45P (serine protease 45, pseudogene)
- PRTG (protogenin)
- RAPGEF3 (Rap guanine nucleotide exchange factor 3)
- RBMS3 (RNA binding motif single stranded interacting protein 3)
- RCBTB1 (RCC1 and BTB domain containing protein 1)
- RGL3 (ral guanine nucleotide dissociation stimulator like 3)
- RSPH6A (radial spoke head 6 homolog A)
- RTL5 (retrotransposon Gag like 5)
- RXRG (retinoid X receptor gamma)
- S100A13 (S100 calcium binding protein A13)
- SERGEF (secretion regulating guanine nucleotide exchange factor)
- SFTA3 (surfactant associated 3)
- SLC25A29 (solute carrier family 25 member 29)
- SLC26A4 (solute carrier family 26 member 4)
- SLC26A7 (solute carrier family 26 member 7)
- SLC4A5 (solute carrier family 4 member 5)
- SNX1 (sorting nexin 1)
- SNX5 (sorting nexin 5)
- SPRED1 (sprouty related EVH1 domain containing 1)
- SPRING1 (SREBF pathway regulator in golgi 1)
- SPRY4 (sprouty RTK signaling antagonist 4)
- ST3GAL5 (ST3 beta-galactoside alpha-2,3-sialyltransferase 5)
- ST6GAL2 (ST6 beta-galactoside alpha-2,6-sialyltransferase 2)
- ST6GALNAC3 (ST6 N-acetylgalactosaminide alpha-2,6-sialyltransferase 3)
- TCERG1L (transcription elongation regulator 1 like)
- TCTN3 (tectonic family member 3)
- TENM1 (teneurin transmembrane protein 1)
- TG (thyroglobulin)
- TMED4 (transmembrane p24 trafficking protein 4)
- TMEM243 (transmembrane protein 243)
- TMEM50B (transmembrane protein 50B)
- TPMT (thiopurine S-methyltransferase)
- TPO (thyroid peroxidase)
- TRMT9B (tRNA methyltransferase 9B (putative))
- TSHR (thyroid stimulating hormone receptor)
- TXNL1 (thioredoxin like 1)
- VSTM4 (V-set and transmembrane domain containing 4)
- WDR86 (WD repeat domain 86)
- ZBED2 (zinc finger BED-type containing 2)
- ZNF10 (zinc finger protein 10)
